Organism: Homo sapiens
Source: Harmonizome dataset Pathway Commons Protein-Protein Interactions
Set type: interacting protein
Association: protein-protein associations from low-throughput or high-throughput protein-protein interaction data
Measurement: association by data aggregation

Genes (1):
UBC

Set: ABCA7
ATP-binding cassette, sub-family A (ABC1), member 7. The protein encoded by this gene is a member of the superfamily of ATP-binding cassette (ABC) transporters. ABC proteins transport various molecules across extra- and intra-cellular membranes. ABC genes are divided into seven distinct subfamilies (ABC1, MDR/TAP, MRP, ALD, OABP, GCN20, White). This protein is a member of the ABC1 subfamily. Members of the ABC1 subfamily comprise the only major ABC subfamily found exclusively in multicellular eukaryotes. This full transporter has been detected predominantly in myelo-lymphatic tissues with the highest expression in peripheral leukocytes, thymus, spleen, and bone marrow. The function of this protein is not yet known; however, the expression pattern suggests a role in lipid homeostasis in cells of the immune system. [provided by RefSeq, Jul 2008] (NCBI Entrez Gene Database, 10347)
Link: http://www.ncbi.nlm.nih.gov/gene/10347
